motile cilium assembly
Xenopus laevis, Gene Ontology annotations

The aggregation, arrangement and bonding together of a set of components to form a motile cilium.

Identifier: GO:0044458
Parent terms: is a cilium assembly
Child terms with annotated genes: sperm flagellum assembly (4)
Aspect: biological process
Evidence codes: IDA direct assay; IMP mutant phenotype; ISS sequence or structural similarity

Genes annotated directly (7):
- bbof1.L (basal body orientation factor 1 L homeolog): acts upstream of or within, IMP PMID:23900544
- dnaaf3.L (dynein, axonemal, assembly factor 3 L homeolog): acts upstream of or within, ISS
- e2f4.S (E2F transcription factor 4 S homeolog): acts upstream of or within, IMP PMID:24934224
- fto.L (FTO alpha-ketoglutarate dependent dioxygenase L homeolog): acts upstream of or within, IMP PMID:33761320
- mcidas.S (multiciliate differentiation and DNA synthesis associated cell cycle protein S homeolog): acts upstream of or within, IDA PMID:24934224
- rfx2.L (regulatory factor X2 L homeolog): acts upstream of or within, IMP PMID:24424412 | involved in, IMP PMID:24424412
- zmynd10.L (zinc finger MYND-type containing 10 L homeolog): acts upstream of or within, ISS

Further genes annotated to more specific terms (4):
cfap44.L, dnah12.L, dnali1.S, yif1b.L
